# TG(20:4(5Z,8Z,11Z,14Z)/18:4(6Z,9Z,12Z,15Z)/22:4(7Z,10Z,13Z,16Z))

Organism: Homo sapiens
Source: Harmonizome dataset HMDB Metabolites of Enzymes
Set type: metabolite
Association: protein-metabolite associations by manual literature curation
Measurement: association by literature curation

Genes (34):
DGAT1, APOA4, MGLL, CES1, P4HB, CPT1A, MTTP, CD36, LIPE, DGAT2, APOA1, MOGAT3, MOGAT2, CEL, PNLIP, APOA5, CPT2, PNPLA4, CPT1B, LIPG, MOGAT1, APOC3, PNLIPRP2, PNLIPRP1, SLC27A1,
APOB, PLB1, CETP, LIPF, LIPA, APOE, PNPLA3, LPL, LIPC

Link: http://www.hmdb.ca/metabolites/HMDB54278
